Organism: Homo sapiens
Source: ChEA3, ENCODE ChIP-seq library
Content: genes bound by the factor in one ENCODE ChIP-seq experiment

Putative targets (1876):
AAMP, AARS1, AASDHPPT, AASS, ABCA11P, ABCB6, ABCB8, ABCD2, ABCF2, ABHD17B, ABHD2, ABHD8, ABTB2, ACAA1, ACAD10, ACAP2, ACBD7, ACLY, ACOT8, ACSM3, ACTB, ACTL6A, ACTN1, ACTR1A, ACTR1B,
ACTR2, ACYP1, ADAD2, ADAM10, ADD1, ADNP2, ADRM1, AEN, AFG2B, AFMID, AGBL5, AGFG2, AGPAT1, AGPAT5, AIMP2, AIP, AK2, AKAP13, AKAP8, AKAP8L, AKR1B1, AKTIP, ALDH1B1, ALDH3A2, ALDH4A1,
ALDH6A1, ALG11, ALG12, ALKBH3, ALKBH5, ALKBH6, ALKBH7, AMD1, AMER1, AMIGO3, ANKRD11, ANKRD16, ANKRD27, ANKRD34A, ANKRD39, ANKRD49, ANKRD54, ANKS3, ANKZF1, ANO10, ANP32A, ANP32E, ANXA6, AP1AR, AP3M2,
AP4B1, AP4M1, AP5Z1, APC2, APPL1, APTX, ARAF, ARF4, ARFGAP2, ARHGAP19, ARHGAP19-SLIT1, ARHGAP22, ARHGAP33, ARID3B, ARID4A, ARID4B, ARL13B, ARL15, ARL16, ARL2, ARL2-SNX15, ARL2BP, ARL3, ARL6IP1, ARMC1,
ARRDC3, ARVCF, ASB7, ASF1B, ASPM, ATAD2, ATF2, ATF6B, ATF7IP2, ATG9A, ATP5F1B, ATP5F1E, ATP5IF1, ATP5MC1, ATP5MK, ATP5PD, ATP6AP1, ATP6AP2, ATP6V1E1, ATPAF2, ATRIP, ATRX, ATXN3, AURKA, AURKB,
AZIN2, B2M, B9D1, B9D2, BABAM1, BAD, BAG4, BAK1, BAZ1B, BBS10, BBS12, BCAS3, BCKDHB, BCL10, BEST1, BET1, BHLHE40, BICD2, BIVM, BLM, BLOC1S3, BMAL1, BORA, BORCS8, BORCS8-MEF2B,
BPGM, BRAP, BRCA1, BRD8, BRIP1, BRK1, BRMS1L, BSDC1, BST2, BTD, BTG1, BTN2A1, BTN2A2, BTN2A3P, BTN3A1, BTN3A2, BUB1, BUB3, BUD23, C1GALT1C1, C2CD3, CAB39L, CABIN1, CADM2, CALM2,
CALR, CALR3, CALU, CAMKK1, CAMTA1, CANX, CASP2, CASP8AP2, CAT, CBLB, CBX5, CBX8, CCDC12, CCDC134, CCDC137, CCDC148, CCDC159, CCDC191, CCDC28A, CCDC51, CCDC61, CCDC66, CCDC85C, CCNA2, CCNB1,
CCNB1IP1, CCNB2, CCNF, CCNG1, CCNJ, CCNK, CCNL2, CCNT1, CCNYL1, CCT3, CCT6A, CCT6A2P, CCT6B, CD46, CD74, CDC20, CDC23, CDC25A, CDC25B, CDC25C, CDC45, CDC50A, CDC6, CDCA2, CDCA8,
CDK1, CDK16, CDK2, CDK2AP2, CDK5R2, CDK5RAP3, CDKL2, CDKL5, CDKN2D, CDKN3, CDNF, CDR2, CDS2, CDV3, CEBPG, CENPA, CENPF, CENPK, CENPL, CENPM, CENPQ, CENPU, CEP126, CEP131, CEP152,
CEP164, CEP192, CEP20, CEP41, CEP57, CEP68, CEP85, CEP89, CERS6, CETN2, CETN3, CETN4P, CFAP36, CFAP43, CHAC1, CHCHD2, CHCHD3, CHCHD6, CHCHD7, CHD6, CHD8, CHEK2, CHKA, CHP1, CISH,
CIT, CKAP2, CKAP2L, CKAP5, CKS1B, CKS2, CLASP2, CLPB, CLSPN, CLSTN3, CLTA, CLUHP3, CNBP, CNEP1R1, CNNM2, CNNM3, CNOT1, CNOT6, CNPY3, CNST, CNTN1, COA4, COMTD1, COPE, COPG2,
COPS4, COPS7A, COPZ1, COQ10B, COQ6, COQ7, COQ8A, CORO7, CORO7-PAM16, COTL1, COX6A1, COX6B1, COX8A, CPD, CPTP, CREB3L2, CREB3L3, CREB3L4, CRELD1, CRELD2, CRKL, CROT, CRY1, CRY2, CRYZL1,
CS, CSKMT, CSTF1, CTDSP2, CTH, CTNNBL1, CTNND1, CTNS, CTTNBP2NL, CUTA, CYB5A, CYB5B, CYB5R5, CYCS, CYLD, CYP2R1, CYTH2, DANCR, DARS2, DBT, DCAF15, DCAF4, DCAF7, DCBLD2, DCLRE1B,
DCLRE1C, DCP2, DCTN3, DCTN5, DCTPP1, DCUN1D4, DCUN1D5, DCX, DCXR, DDA1, DDIT3, DDIT4, DDOST, DDX24, DDX39A, DDX41, DDX49, DDX50, DELE1, DEPDC1B, DERL1, DERL3, DEXI, DGCR8, DHCR24,
DHCR7, DHODH, DHRS7B, DHTKD1, DHX15, DHX34, DHX38, DHX57, DIAPH3, DICER1-AS1, DIP2A, DIS3, DKC1, DLD, DLGAP5, DLX2, DMAC2, DNAH6, DNAI3, DNAI4, DNAJB11, DNAJB5, DNAJB9, DNAJC14, DNAJC19,
DNAJC27, DNAJC27-AS1, DNAJC3, DNAJC30, DNAL4, DOLPP1, DPF3, DPH2, DPH3, DPP3, DPY19L3, DRC10, DRC3, DRC9, DROSHA, DSE, DTL, DTYMK, DUSP10, DUSP19, DUSP23, DXO, DYNLRB1, DZANK1, E2F1,
E2F3, E2F7, EARS2, EBAG9, EBP, ECE1, ECSIT, EDEM3, EDF1, EEA1, EEF1E1, EFCAB11, EFCAB6, EHD4, EIF1, EIF2AK3, EIF2B2, EIF3D, EIF3F, EIF4A1, EIF4G2, EIF5, ELAC2, ELK1, ELL3,
ELMO2, ELMOD2, ELOC, ELOVL3, ELOVL5, ELP4, EMC6, EMC9, EMD, ENO1-AS1, ENOX2, ENPP2, ENPP4, ENSA, ENTPD3-AS1, ENTPD7, EPB41, EPG5, EPHA10, EPHB3, EPM2AIP1, ERAL1, ERAP1, ERCC2, ERCC6L,
ERCC8, ERI3, ERICH1, ERRFI1, ERV3-1, ESCO2, ESPL1, ESS2, ESYT1, ETF1, ETFA, ETFB, ETFDH, ETV1, ETV4, ETV5, EXOC1, EXOC4, EXOC8, EXOSC1, EXPH5, EZH2, F11R, FAF1, FAHD1,
FAM111B, FAM117A, FAM117B, FAM120AOS, FAM156A, FAM161B, FAM204A, FAM32A, FAM76A, FANCF, FANCM, FAR1, FASTKD3, FBH1, FBXO16, FBXO24, FBXO34, FCHO1, FDFT1, FDPS, FGD6, FH, FHIP1B, FHIT, FICD,
FITM2, FKBP14, FKBP3, FKBP8, FKBPL, FLACC1, FLAD1, FMO4, FNBP4, FNIP1, FOXJ1, FOXK2, FOXO1, FOXRED1, FOXRED2, FREM2, FRG1, FRMD5, FRYL, FTL, FYN, FZD2, G3BP1, G3BP2, GADD45A,
GALNT18, GALT, GANAB, GAPDH, GART, GAS2L3, GATAD2A, GATAD2B, GATM, GBA1, GBA1LP, GBF1, GBP5, GCA, GCAT, GCDH, GCSH, GDAP2, GDE1, GDI2, GFPT1, GGCT, GGPS1, GINS1, GINS4,
GIPC1, GLA, GLCCI1, GLCE, GLO1, GLRX5, GLS, GLS2, GLTP, GLYR1, GM2A, GMNN, GNA12, GNAI2, GNAS-AS1, GOLGB1, GOLT1B, GOT1, GPALPP1, GPC2, GPR108, GPR15, GPR180, GPR65, GPX4,
GRN, GRPEL1, GRPR, GSTO2, GSTT1, GTF2A1, GTF2E1, GTF3C5, GTPBP1, GTSE1, GUCY1B1, GYS1, H1-2, H1-3, H2AC11, H2AC12, H2AC13, H2AC14, H2AC15, H2AC16, H2AC17, H2AC20, H2AC21, H2AC25, H2AC4,
H2AC6, H2AC7, H2AC8, H2AJ, H2AX, H2AZ1, H2AZ2, H2BC10, H2BC11, H2BC12, H2BC13, H2BC14, H2BC15, H2BC17, H2BC21, H2BC26, H2BC3, H2BC4, H2BC6, H2BC7, H2BC8, H3-3B, H3C1, H3C10, H3C11,
H3C12, H3C2, H3C3, H3C4, H3C8, HABP4, HACL1, HACL2, HAGH, HBP1, HCG25, HDAC1, HDAC11, HDAC6, HERC3, HERPUD1, HES1, HGS, HIBADH, HIF1A, HIGD1A, HINFP, HINT2, HIP1, HJURP,
HLA-DPB2, HLA-DQA1, HLA-E, HLA-L, HLTF, HMBS, HMG20B, HMGB1, HMGB2, HMGB3, HMGCR, HMGCS1, HMGN3, HMMR, HNRNPA0, HNRNPA3, HNRNPAB, HNRNPC, HNRNPH2, HNRNPLL, HNRNPM, HNRNPR, HOMEZ, HOTAIRM1, HOXA1,
HOXB7, HP1BP3, HRAS, HS2ST1, HS3ST3B1, HSCB, HSD17B10, HSD17B12, HSF2, HSP90B1, HSPA13, HSPA14, HSPA2, HSPA5, HSPA8, HSPH1, HTT, HTT-AS, HYCC1, HYCC2, HYKK, HYOU1, IARS1, IBTK, ID1,
ID2, IDH3G, IDI1, IER5, IER5L, IFFO1, IFI27L1, IFT122, IFT140, IFT27, IGSF9B, IK, IL11RA, IL6ST, ILF2, IMMP1L, IMP3, INCENP, INPP5K, INTS11, INTS2, INTS3, INTS6, INTS7, IP6K1,
IP6K2, IPO11, IRF8, ISCA2, ISOC2, IST1, ITFG2, IVD, JCHAIN, JMJD6, JMJD8, JPT1, JPT2, JUN, JUP, KANK3, KANSL2, KAT5, KAT6B, KATNAL2, KATNB1, KATNIP, KBTBD8, KCNC3, KCNQ1OT1,
KCTD2, KCTD7, KDM3A, KDM3B, KDM4A, KDM6A, KHDRBS2, KIAA0586, KIF14, KIF18A, KIF18B, KIF20A, KIF20B, KIF22, KIF23, KIF24, KIFBP, KLF10, KLF11, KLF13, KLF5, KLF6, KLF7, KLHDC10, KLHL24,
KLHL25, KMT5A, KMT5C, KPNA2, KPNA3, KPNA4, KPNA6, KPNB1, KRABD5, L3MBTL2, LACTB2, LANCL1, LAPTM4A, LAS1L, LCA5, LCMT1, LDHB, LEMD3, LENG1, LENG8, LETM2, LETMD1, LGALS1, LIAS, LIN37,
LINC00265, LINC00471, LINS1, LIPA, LIX1L, LMAN2, LMAN2L, LMBR1L, LMCD1, LMLN, LMO4, LMTK2, LNP1, LNX2, LPCAT3, LRCH4, LRIF1, LRIG2, LRRC14, LRRC20, LRRC28, LRRC8B, LRRC8D, LRRIQ1, LSM1,
LSM4, LTN1, LYRM7, LZTFL1, M6PR, MAEA, MAF1, MAGT1, MAML1, MAN1A1, MAN2B1, MANF, MAP2K3, MAP3K14, MAP3K3, MAP9, MAPK9, MAPKAPK3, MAPKBP1, MAPRE1, MARCHF2, MARCHF3, MARK3, MAST4, MAT2B,
MAVS, MBD4, MBIP, MBNL2, MCCC1, MCM10, MCM3, MCM5, MCM6, MCM8, MDH1, ME2, MEAK7, MECP2, MED19, MED21, MED24, MED29, MED30, MED7, MED8, MEF2D, MEGF9, METTL13, METTL14,
METTL15, METTL17, METTL23, METTL27, METTL9, MEX3C, MFSD12, MFSD2A, MGAT2, MIEF2, MIER1, MIIP, MINDY2, MIR1539, MIR17HG, MIR210HG, MIR2110, MIR22HG, MIR3145, MIR3175, MIR3610, MIR3652, MIR3655, MIR4442, MIR4513,
MIR4524A, MIR4699, MIR564, MIR639, MIR658, MIS18BP1, MIX23, MLH1, MLLT1, MLLT10P1, MLYCD, MMAB, MMUT, MNS1, MNX1, MNX1-AS1, MON1B, MORN1, MORN2, MOSPD2, MOSPD3, MPC1, MPHOSPH8, MPV17L2, MPZL1,
MRE11, MRPL28, MRPL37, MRPL4, MRPL47, MRPS12, MRPS17, MRPS30, MRTFA, MSANTD4, MSH2, MSMO1, MSTO1, MSX1, MTF1, MTFR1, MTFR2, MTHFD1, MTHFD2, MTMR12, MTMR4, MTO1, MTOR, MTR, MTRR,
MVD, MVK, MXD1, MXD3, MYH10, MYH9, MZB1, MZT1, NAA60, NABP2, NADK2, NAGA, NAP1L4, NAPA, NARS1, NAT9, NAXD, NBR2, NCAPD2, NCBP2, NCDN, NCEH1, NCK1, NCKAP1L, NDUFA2,
NDUFA6, NDUFAF2, NDUFB11, NDUFB3, NDUFB5, NDUFS8, NDUFV3, NEK10, NEK2, NEMP1, NET1, NEU1, NF2, NFATC2IP, NFE2L1, NFKBIB, NFYA, NFYB, NGDN, NHP2, NIPAL3, NMNAT1, NMT1, NOL6, NPHP4,
NR3C2, NR4A2, NRDC, NRXN2, NSDHL, NSMCE1, NUAK2, NUBP2, NUCB1, NUCB2, NUCKS1, NUCLEOLIN, NUDC, NUDCD2, NUDT15, NUDT16, NUDT16L1, NUDT18, NUDT2, NUDT21, NUFIP1, NUFIP2, NUMB, NUP42, NUP43,
NUP62CL, NUP88, NUP93, NUP98, NUSAP1, NXT1, OAT, OAZ1, ODAD3, ODF2, OGA, OGFOD1, OGG1, OIP5, OIP5-AS1, OLMALINC, ORC2, ORC3, ORC6, ORMDL1, ORMDL2, OS9, OSBP, OSBPL2, OSBPL3,
OSCP1, OTUB2, OTUD5, OTUD6B, OTULINL, OXNAD1, P4HB, PA2G4, PAAF1, PABIR2, PACSIN2, PADI2, PAF1, PAIP2B, PAK4, PALB2, PAN2, PARD6B, PARS2, PBX4, PBXIP1, PC, PCDH9, PCF11, PCGF1,
PCLAF, PCNA, PCNA-AS1, PCNT, PCP4L1, PCYOX1L, PDCD10, PDCD11, PDCD4, PDCL, PDE6D, PDHA1, PDIA3P1, PDIA4, PDIA6, PDP2, PDXP, PDZD7, PEBP1, PEDS1, PEDS1-UBE2V1, PEF1, PER1, PEX1, PEX19,
PFN4, PGAP2, PGAP3, PGBD4, PGD, PGK1, PGP, PHB1, PHETA1, PHF20, PHF20L1, PHF5A, PHGDH, PHKG2, PHOSPHO1, PHTF2, PI4K2A, PIBF1, PIF1, PIGA, PIGN, PIGS, PIK3C3, PIK3R3, PILRB,
PIM2, PIMREG, PIN1, PIN4, PIP5K1A, PIP5KL1, PITRM1, PJA2, PKM, PKNOX1, PKP4, PLA2G15, PLA2G6, PLEKHH2, PLEKHH3, PLIN3, PLK4, PLPBP, PMEL, PMF1, PMF1-BGLAP, PMS2, PMS2P1, PMS2P4, PNKD,
PNN, PNPO, PNRC2, POC1A, POC5, POGLUT2, POGZ, POLD2, POLD4, POLM, POLR1A, POLR1D, POLR2I, POLR3A, POLR3F, POLR3GL, POLR3K, POLRMT, POP5, PPFIA1, PPFIA3, PPFIBP1, PPIA, PPIB, PPIL1,
PPM1D, PPM1K, PPME1, PPOX, PPP1R3B, PPP1R7, PPP2R5D, PPP2R5E, PPP6R3, PPWD1, PQBP1, PRADC1, PRC1, PRDM10, PRKACA, PRKCSH, PRMT5, PRPF40A, PRPF8, PRPSAP2, PRR11, PRR13, PRR14, PSAT1, PSMA3,
PSMA5, PSMA6, PSMB3, PSMC3, PSMC3IP, PSMD4, PSME3IP1, PSPH, PTBP1, PTCD3, PTK2B, PTMA, PTPDC1, PTPN1, PTPN13, PTPN4, PTRH1, PWWP2A, PXMP4, PYCR1, PYCR2, PYCR3, QARS, QPCTL, QRICH1,
QRSL1, QTRT2, RAB11B, RAB2B, RAB3A, RAB40B, RAB5B, RAB5C, RAB8A, RABL3, RAD21, RAD51AP1, RAD51AP2, RAD51B, RAD54L, RAD9A, RAD9B, RALB, RALGPS1, RANBP10, RARS2, RASSF7, RAVER1, RBBP4, RBM10,
RBM14, RBM14-RBM4, RBM15, RBM17, RBM22, RBM23, RBM27, RBM4, RBM42, RBM48, RBM6, RBMX, RCCD1, RCL1, RCN2, REC8, RECQL, RECQL4, RECQL5, RELCH, RER1, RERE, RFWD3, RFX1, RFX2,
RFX5, RGS9BP, RHEB, RHOA, RHOB, RHPN1, RILPL2, RLN2, RMI2, RND1, RNF122, RNF181, RNF26, RNF31, RNF34, RNF7, RNFT2, RNU6ATAC, ROGDI, RP2, RPA2, RPAIN, RPL13A, RPL13AP5, RPL18A,
RPL23A, RPL27, RPL36AL, RPL9, RPLP0, RPLP2, RPN1, RPN2, RPS19BP1, RPS2, RPS5, RPSA, RPSA2, RPUSD2, RPUSD3, RRAS, RRBP1, RRM2, RRP9, RSBN1L, RSPH1, RSPH4A, RSPRY1, RTN4, RTN4IP1,
RUNDC3B, RUNX1, RUNX3, RUVBL1, RWDD1, RWDD4, SACK1D, SAMD4B, SAP130, SAP30BP, SAP30L, SAP30L-AS1, SARNP, SARS2, SAT2, SAXO6, SC5D, SCAI, SCAMP3, SCAND2P, SCD, SCFD2, SCLT1, SCLY, SCNN1G,
SCRN2, SCYL3, SDF2L1, SEC11A, SEC22A, SEC61G, SEL1L, SELENOF, SELENOI, SELENOO, SEMA4F, SEMA6C, SENP2, SEPHS2, SERF2, SERINC3, SERTAD1, SETDB2, SF1, SF3A3, SF3B2, SF3B5, SFPQ, SFR1, SFXN2,
SFXN3, SGO1, SHARPIN, SHC1, SHCBP1, SHKBP1, SHMT1, SHPK, SIN3A, SIRT2, SIVA1, SKA2, SLC11A2, SLC15A4, SLC19A2, SLC1A5, SLC22A10, SLC25A17, SLC25A19, SLC25A28, SLC25A3, SLC25A36, SLC25A37, SLC26A2, SLC26A6,
SLC27A1, SLC2A12, SLC2A6, SLC2A8, SLC30A6, SLC33A1, SLC35D4, SLC38A10, SLC38A12, SLC39A1, SLC39A3, SLC41A1, SLC43A2, SLC46A3, SLC4A8, SLC68A1, SLC7A11, SLFN11, SLFN12, SLFN13, SLFN5, SMAD2, SMARCA2, SMC3, SMG7-AS1,
SMG9, SMTN, SNAI3-AS1, SNAP23, SND1, SNHG10, SNHG9, SNORA57, SNORA78, SNORD104, SNRNP25, SNRNP40, SNRNP48, SNRPA, SNRPD2, SNRPF, SNRPG, SNX11, SNX32, SOCS5, SOD1, SON, SORT1, SOX4, SOX9,
SP2, SP3, SPATA24, SPC24, SPC25, SPCS2, SPCS3, SPRYD3, SPSB3, SPTLC2, SPTY2D1, SREBF2, SRF, SRM, SRP19, SRP9, SRPRA, SRRM1, SRSF3, SRSF6, SRSF7, SS18L2, SSBP3, SSR3, SSR4,
SSX2IP, ST3GAL3, STAG3L4, STAMBP, STARD3NL, STARD5, STARD7, STARD9, STAT1, STAT2, STAT3, STIL, STIP1, STK11, STOML2, STRIP2, STT3A, STX7, SUFU, SUN1, SUN2, SUOX, SUV39H1, SUZ12, SWSAP1,
SYNGR4, SZT2, TAF1, TAF6L, TARBP2, TARS1, TARS2, TATDN2, TAX1BP3, TBC1D22B, TBC1D31, TBCCD1, TCEANC, TCERG1, TCTA, TCTN2, TCTN3, TDG, TDRD3, TDRKH, TECPR1, TECR, TENT5B, TERC, TERF1,
TES, TESK2, TFB1M, TFB2M, TFCP2, TFDP2, TFPT, THADA, THAP1, THAP5, THAP8, THAP9, TIGD3, TIMM10, TIMM17A, TIMM17B, TIMM44, TIMM9, TINF2, TIPE1, TK1, TLE3, TLE6, TLX3, TM2D2,
TM7SF2, TMA7, TMBIM6, TMCC2, TMED10, TMED7, TMED7-TICAM2, TMEM120A, TMEM126A, TMEM126B, TMEM138, TMEM160, TMEM161A, TMEM167A, TMEM170A, TMEM183A, TMEM183BP, TMEM184C, TMEM192, TMEM198B, TMEM205, TMEM217, TMEM232, TMEM42, TMEM45A,
TMEM53, TMEM60, TMEM67, TMEM8B, TMEM9, TMEM91, TMEM94, TMEM97, TMPO, TMTC4, TMX2, TMX2-CTNND1, TNKS, TOM1L2, TOMM40L, TOMM70, TOP2A, TOR3A, TOX4, TP53INP1, TP53TG1, TPD52L2, TPP2, TPRA1, TPRG1L,
TPRKB, TPRN, TPST1, TRAF2, TRAF3IP2, TRAFD1, TRAIP, TRAPPC11, TRIM32, TRIM35, TRIM4, TRIM45, TRIM5, TRIM68, TRMT112, TRMT6, TROAP, TSLIG3C, TSPAN15, TSPAN19, TSPAN3, TSPAN31, TSPYL1, TSPYL2, TTBK2,
TTF2, TTK, TTLL11, TUBB4B, TULP3, TUSC2, TUT1, TXLNA, TXLNG, TXNDC16, TXNIP, TYK2, TYSND1, TYW1, TYW1B, U2AF2, UBALD2, UBE2C, UBE2F, UBE2F-SCLY, UBE2I, UBE2S, UBE2T, UBFD1, UBR5,
UGP2, ULBP2, ULK4, UPRT, UQCRC2, USP1, USP14, USP22, UTP11, UVRAG, UXT, VAMP1, VASH2, VBP1, VCL, VCP, VEZT, VIRMA, VMA22, VPS29, VPS35, VPS4B, VRK1, VRK3, WAPL,
WARS1, WASF2, WBP1, WBP11, WBP2, WDPCP, WDR19, WDR25, WDR3, WDR45, WDR53, WDR59, WDR5B, WDR6, WDR62, WDR81, WDR83, WDTC1, WEE1, WFS1, WHAMM, WIPI1, WRAP73, WTAP, XAB2,
XBP1, XKR6, XKR9, XPO1, XRCC1, XRCC3, XRCC4, XRRA1, YBX1, YIF1A, YIPF4, YJU2, YJU2B, YPEL2, YWHAB, YWHAQ, YY1, ZBED5, ZBTB11, ZBTB21, ZBTB26, ZBTB3, ZC2HC1A, ZC3H6, ZC3H7A,
ZCCHC17, ZDHHC12, ZDHHC13, ZDHHC16, ZDHHC24, ZDHHC9, ZFAND2A, ZFAND4, ZFAND6, ZFP3, ZFP91, ZFP91-CNTF, ZFYVE21, ZFYVE26, ZKSCAN5, ZMAT2, ZMYM2, ZMYM5, ZMYND8, ZNF100, ZNF101, ZNF107, ZNF132, ZNF136, ZNF138,
ZNF141, ZNF143, ZNF17, ZNF174, ZNF195, ZNF20, ZNF211, ZNF213, ZNF253, ZNF256, ZNF263, ZNF267, ZNF273, ZNF304, ZNF324B, ZNF343, ZNF367, ZNF397, ZNF416, ZNF418, ZNF419, ZNF430, ZNF431, ZNF44, ZNF440,
ZNF441, ZNF442, ZNF443, ZNF460, ZNF490, ZNF491, ZNF493, ZNF506, ZNF519, ZNF526, ZNF548, ZNF551, ZNF552, ZNF555, ZNF563, ZNF564, ZNF57, ZNF574, ZNF584, ZNF586, ZNF597, ZNF622, ZNF625, ZNF625-ZNF20, ZNF626,
ZNF627, ZNF630, ZNF669, ZNF671, ZNF675, ZNF678, ZNF680, ZNF688, ZNF689, ZNF691, ZNF695, ZNF700, ZNF709, ZNF714, ZNF724, ZNF737, ZNF738, ZNF749, ZNF763, ZNF77, ZNF772, ZNF773, ZNF774, ZNF775, ZNF776,
ZNF785, ZNF788P, ZNF789, ZNF791, ZNF799, ZNF8, ZNF805, ZNF823, ZNF830, ZNF837, ZNF844, ZNF85, ZNF862, ZNF878, ZNF91, ZNF92, ZNF93, ZNHIT3, ZNRF2, ZRANB3, ZSCAN2, ZSCAN32, ZSWIM1, ZSWIM3, ZSWIM4,
ZWINT

Experiment (factor, cell type, genome): NFYA GM12878 HG19
